Organism: Homo sapiens
Source: DGIdb

Targets (11):
- AHR (aryl hydrocarbon receptor): DTC
- ATAD5 (ATPase family AAA domain containing 5): DTC
- BRCA1 (BRCA1 DNA repair associated): DTC
- CYP3A4 (cytochrome P450 family 3 subfamily A member 4): DTC
- HPGD (15-hydroxyprostaglandin dehydrogenase): DTC
- MAOA (monoamine oxidase A): TTD
- NPC1 (NPC intracellular cholesterol transporter 1): DTC
- RAB9A (RAB9A, member RAS oncogene family): DTC
- SMN1 (survival of motor neuron 1, telomeric): DTC
- SMN2 (survival of motor neuron 2, centromeric): DTC
- TRPV1 (transient receptor potential cation channel subfamily V member 1): activator; GuideToPharmacology

Compound: PIPERINE
